Organism: Xenopus tropicalis
Source: Gene Ontology annotations
Aspect: biological process
Evidence codes: IBA biological aspect of ancestor; IEA electronic annotation

Genes annotated directly: acts upstream of or within, IEA (6):
ggt1, ggt5, ggt6, ggt7, gstp1, LOC100498331

Genes annotated directly: acts upstream of or within, IEA | involved in, IBA (6):
- ethe1 (ethylmalonic encephalopathy 1)
- gsr
- gstk1
- gsto1
- gsto2
- LOC101730710

Genes annotated directly: involved in, IBA (15):
gpx1 hpgds txnrd3 LOC100496158 txnrd1 gstt1l.2 gstt1 txnrd2 LOC496693 hagh gsta4 tlr12 gstz1 LOC100490385 gstm1

Further genes annotated to more specific terms (7):
gclc gss XB5764007 oplah chac1 gclm chac2

GO term: glutathione metabolic process
The chemical reactions and pathways involving glutathione, the tripeptide glutamylcysteinylglycine, which acts as a coenzyme for some enzymes and as an antioxidant in the protection of sulfhydryl groups in enzymes and other proteins; it has a specific role in the reduction of hydrogen peroxide (H2O2) and oxidized ascorbate, and it participates in the gamma-glutamyl cycle.
Identifier: GO:0006749
Synonyms: glutathione metabolism
Parent terms: is a modified amino acid metabolic process; is a sulfur compound metabolic process
Child terms with annotated genes: glutathione biosynthetic process (3); glutathione catabolic process (7)
